# hsa-miR-4700-3p

Organism: Homo sapiens
Source: Harmonizome dataset TargetScan Predicted Conserved microRNA Targets
Set type: microRNA
Association: target gene-microRNA associations predicted using conserved miRNA seed sequences
Measurement: association by computational motif search

Genes (283):
SLC5A3, MYCBP2, LRRC17, NR3C1, RPRD1A, KCNIP3, SRPRA, HTR1D, TCF3, KHDRBS3, SH2D1A, ENPP2, PTPN1, ERP44, SUPT16H, REEP1, FHL1, STX12, LUC7L3, PAX6, PATL1, STMN2, UPF2, FBXO11, ZNF536,
MAMLD1, TSPAN12, GPR173, PAFAH1B2, CLSTN2, POLR2J, PLCG1, UNC45B, KMT2D, SPOCK1, DLG3, NCOA3, HOXC9, PLEKHM3, IL2RG, ZCCHC24, CALM2, LEMD3, ARHGAP23, BCAS3, IGDCC3, GNS, SLC44A1, BNC2, WDFY3,
MXI1, LHX1, USF3, SMAD2, CAP1, FBXO28, DPY19L3, GRM2, PTAR1, DNAJA4, DKC1, NAV3, NTN4, EZH1, GLCCI1, SDK2, SNAP25, ADD3, SYNRG, ARL8A, DCUN1D4, CAMK2G, SAMD12, DDX3X, CNR1,
KLHDC10, SIKE1, EPB41L1, NR2F2, RAN, MEF2D, MGAT4A, ATL2, UBE3D, NYAP2, ZIC3, DDX3Y, DZIP1, FMR1, ENTPD1, BCL2L2, RAB10, BICD2, FUT9, JDP2, OXR1, CDH8, HS2ST1, MB21D2, KCNQ3,
MFN2, DPF2, KPNA4, CIAPIN1, ISLR2, ELK1, MSI1, MCU, MMP24, DLX1, CDCP1, MAP2K4, SAMD4A, UBFD1, PLEKHF1, SHANK3, IFFO2, TXNIP, EPS15, YY1, FBXO21, RCOR1, MATCAP2, ATXN7L3, BRD3,
ZNF687, SEPTIN6, MAP1LC3B, ZIC1, DLG5, ZCCHC8, JADE1, RTN3, CACNA1C, SETX, FBXL16, ATXN7L3B, HOOK3, CERT1, CNTNAP1, SNX2, MYOD1, NAV1, SOCS7, TRAPPC14, CCNK, ASF1A, MFAP3L, ELFN2, GPHN,
EBF4, TTC14, CDK2AP2, HCN1, TMOD4, MN1, IER5L, LTBP1, H3-3A, SUSD6, CACNB1, AKAP19, DCAF7, HNRNPH2, BZW1, RAPGEF1, SHC3, STXBP5L, UST, SLC6A4, BCL11A, CALM1, SMARCC1, FSTL5, DLGAP2,
PDK3, PJA1, RASGRF1, NFYB, RAB11B, TCF4, FOXO1, SLC20A1, KCNK3, SEPTIN5, FOXK1, GPM6B, BMP7, ZNF3, KIF5C, SNCA, TAOK2, NSD2, DTD2, CEACAM1, EFNB2, RETREG2, TNS1, SEZ6, IRS2,
WDR33, STX1B, BRWD3, EFNA5, CASZ1, CDV3, NCS1, PIP4P1, VSTM4, TLCD5, KCMF1, HMGXB4, FAM199X, RBFOX1, RAB22A, SDC3, TPRG1, BPTF, SURF4, TBC1D15, MRE11, PKIA, KDM6B, CPD, GALNT16,
DCX, HIC2, ADAM11, TLL2, RALBP1, DENND5B, NEGR1, USP9X, FAM117B, TMEM120B, CAMSAP1, STARD3, GOSR2, RUNX1T1, USP7, CDK6, OTP, NFIA, FBXL20, PRR11, TLL1, RND2, AAK1, RIC1, BCL2L11,
TRAF3, FXR2, ENSA, H6PD, UBE2W, POU2F1, ADGRL1, ANKRD28, CLTC, PPARGC1A, PDE4D, TIMP2, ANKFY1, EPM2AIP1, ADRA2B, PRKCE, SHANK2, LARP1, USP13, TENT4B, PRTG, STC1, MXD4, MIEF1, ATP2B2,
MYLK4, RIMKLA, NACC2, BMP8A, ZDHHC9, SPRY3, NSD1, ADCYAP1R1

Link: http://www.targetscan.org/cgi-bin/targetscan/vert_70/targetscan.cgi?mirg=hsa-miR-4700-3p
